SP in rostral perirhinal cortex
Homo sapiens, Harmonizome dataset Allen Brain Atlas Prenatal Human Brain Tissue Gene Expression Profiles

Set type: tissue
Association: gene-tissue associations by differential expression of gene across tissues
Measurement: gene expression by microarray

High expression (1640):
ANAPC2, HK3, SCT, CYP1A1, CTLA4, ACOXL, FAM117B, LOC389834, LINC01312, OR5A2, DRP2, INS, MYORG, FAM221B, SLC25A45, DRICH1, TRPC2, KLRD1, SLC5A4, SLC6A18, ZDBF2, LIPE, GGT6, PRRG3, SLC9A5,
ACER1, HAO2, NAA11, OR3A1, ZNF394, COL26A1, C11orf40, AADACL3, BCAR4, NUTM1, HECTD3, NCF4, ANO3, TSSK1B, ITLN1, PSMG4, BCORP1, MAN1B1, MYL7, LOC644762, ZNF57, KRT38, PITX1, CCDC83, PPP1R2,
ASCC2, TTLL7, UCK1, SPSB4, SLC2A14, TEX12, C4orf46, OR51T1, GPR12, HOXD12, GRIN2B, OR4M1, TIGD3, DUSP19, CT55, GLI4, ASGR2, CATSPERT, GANC, NRDE2, CATSPERB, OR3A2, ANGPTL6, FOXD2-AS1, LINC02914,
DEGS1, BCL9, QSOX1, KRTAP20-1, CCDC61, TNFAIP3, EVX2, OR52N4, TTLL13, ZNF365, FNDC8, ZBTB10, AGK, AZU1, CRYBA4, DNASE1, PDX1, RASGRF2, PAX7, LYG2, CATSPERG, DEFB132, FKRP, PDE3A, KLHDC4,
WNT9A, ZSCAN18, TLR2, LZTS1, OR7E5P, MORC1, CEP290, TBC1D32, SYCN, GAFA1, ANKRD31, FER1L6-AS2, DYTN, GBP1, ZNF17, FAM110C, MAP2K5, IL37, ZNF721, ZNF285, LOC389199, TGM6, APOLD1, ZNF283, CD3G,
CTAGE15, DELEC1, FAAP100, FOXR2, GAL3ST2, CHAMP1, TMEM71, SLC25A6, DAB1, CCDC121, KRTAP8-1, LOC554174, DDX50, SPATA31E1, TIGD5, KRTAP9-3, PAEP, RPP25, DUSP28, LIPT1, C1orf220, MAPK8, CERS3, ZNF71, LIPN,
LINC00593, ZNF436-AS1, AK9, BTBD8, GPR32, PCDHB15, TMEM121, EFCAB13, XRCC3, LARP1B, HAS2, TRMT10C, APOL1, IL24, NAA10, SCGB1D2, FAM178B, ADCK1, GAPDHS, OR8U3, FAN1, PIWIL4, MOV10L1, SEC24A, VMAC,
WAC-AS1, IQSEC1, NLGN4Y, CELF5, BEX2, MAGEC2, LOC100130700, TBX6, SLC5A10, WBP2, CRISP1, GALNT6, CDKL3, ZBED10P, POLR3GL, PCDHAC2, SLC4A9, PRAMEF7, SLAMF7, ACSL5, ADORA1, OR8D4, CHMP4C, RIN1, TPSG1,
HOXA7, LOC100132356, KALRN, DNASE1L1, PNMA2, ILF3-DT, CLRN2, FERRY3, TMEM82, DAAM2, SLC25A32, SERPINA1, LRRC8D, HIPK3, TEN1, PAK1IP1, PSORS1C1, APOBEC3H, XIAP, SLC35E4, ZNF778, TAT, GARIN1A, KATNBL1, KRT8P45,
CDH10, CEBPB, PGBD5, LDOC1, OGFR, BDKRB1, LINC00896, C16orf90, USP12, STAMBPL1, NPSR1, SLC39A13, PHF12, HCG9, F8, BTNL2, MPV17L, TARS2, VNN1, DSG1, GGTLC1, CLDN8, EPN2, LOXHD1, C1QL3,
RBM44, TAS2R20, COXFA4L3, ZCCHC8, GRPEL1, OR10Q1, ICAM5, ANHX, PHOSPHO2, DNMT3L, TEX35, MED29, ATXN7L3, FLJ31715, SELP, MACC1, LINC02873, APOBEC4, ALG1L1P, FRA10AC1, GRID1, OR12D3, GUCY2D, CTAG2, CCDC144NL,
FIBCD1, IL36A, ZNF749, LOC100287728, KDM1B, BNC1, OR5M3, FLJ11292, ZNF284, SLFN12L, HDGFL1, ARGLU1, NOAZFP, ITPRIP, ALDH3A1, MAFIP, MTF1, OSMR, ZNF597, IL10RB-DT, C20orf203, KRTAP19-5, SEC22C, MYO1E, ZNF844,
LRRC69, EDEM3, DNAJC5B, UCA1, BDNF-AS, CDH16, CD300LD-AS1, EEF2K, PAX9, NLRP11, TNKS2, VESTAR, LOC645752, ATP5MJ, COA7, LINC01588, LOC100131482, GLYCTK, FTCDNL1, HCG4, TAS2R7, FAM151A, CRIM1, LILRA6, ZFP91,
MOB2, KCNH4, SNRNP48, MAPK8IP1, PLA2G10, RAD21, PROKR2, BORCS8-MEF2B, LOC730183, MRPL54, TMSB4Y, SLC35A5, LRP1B, ANKRD22, CD163L1, KLHL36, RPS6KA4, ETV2, MOB1B, ALPI, SERPINC1, ZNF200, DPM2, LOC728673, ZFP62,
KRTAP19-2, IL10RA, GSTA2, DRD3, UVSSA, IL23A, MARCHF1, DUOXA1, VEGFD, ZBTB7B, HOXA9, TOP1, CBY2, PNPLA2, OR1L4, LINC01144, BRS3, OR4K1, IL12RB1, IQSEC3P3, TINAG, MATN1-AS1, ANKRD36BP1, MRPL36, LINC00545,
MAGEB3, MBLAC2, MISO1, MBOAT7, PDE3B, MAGEC1, THEMIS, SMCO2, PCDHGA8, RAB23, NR6A1, SMIM11, ZNF658, WDR43, PCDH18, SLC25A42, ZBED11, NAA30, RNF175, TYW1B, ZPBP2, ARMCX5, CCK, CDK13, TAF4B,
CAND2, ZNF30, COL19A1, GRIA3, C5orf22, ATPSCKMT, HNRNPH2, MYRIP, ORC2, ZNF542P, FAM81A, UBQLN1, UPP2, SELE, ANXA9, C5orf24, SKIL, MIDN, SPATA31C1, YWHAEP5, SCARB2, CNTNAP3, SYN2, JAK2, LINC02877,
CD1E, DUOX1, RPS26, DNAJB13, DNAAF8, CATIP, ZNF461, SRPK1, PRSS16, SYDE2, CLVS2, SENP7, PHEX, CDYL2, HSFY1, SPIN3, RNF17, KNCN, ABCC5, C1QC, SHOX, OR5T3, TRHDE, OR6K3, CDC42SE2,
LOC642943, ADAM30, ZC3H12C, TNNC1, TMPRSS15, HPSE2, SHANK2, ENTREP2, GABPB2, TMOD2, SERPINE3, G6PC2, PHF1, MIR4453HG, CAGE1, SVOPL, BRDT, C11orf65, NLRP3, ATG16L1, GRIA1, ADI1, CD2, CLIC2, NCR2,
RPS15A, CD27, PSTK, NRCAM, MAPKBP1, FBXL17, ANKRD16, KRTAP19-6, ZNF275, ZSCAN1, KRTAP21-2, UGCG, SCD5, CAPN3, SIRPG, HJV, SESTD1, CLIP4, RNF216, ZDHHC21, ST20, LRRN4CL, PAGE5, CSMD1, AOC4P,
KCNA6, BORCS6, USP9Y, POLR1B, SVEP1, UNC5C, CFAP141, DCHS2, LZIC, LYSMD1, OR8I2, POLA1, NFASC, SEPTIN6, TGM3, MACF1, TPPP, CRLF1, ODF1, TBCEL, ZNF840P, NOP14, KRT16P2, SH2D4A, NDUFAF7,
AKT1S1, TTLL2, ZNF717, UVRAG, PRINS, SRD5A3, BSPRY, IQCK, NIBAN3, RGPD8, XKR9, CD1A, ADAMTS3, NLGN3, ZNF573, UBE2J2, NUDT2, CCDC141, NR0B2, KRTAP19-1, MARCHF10, CISD2, MYOM1, CD1C, ORC5,
ZNF354B, PMS2P4, STK35, ZBED2, SYTL3, SFTA1P, TRMT44, ALB, ABHD16B, GRK7, ARG1, ATG12, NPM2, RTCA, CNTD1, SMPD2, MTFP1, LRP11, SEPTIN7P9, SAMD15, KCTD7, GRK3, RAB2A, CRIPAK, WNT8B,
FAM204A, WDR97, LOC100128416, APOL6, PARD6A, CAMK2N1, ZBTB7C, LCE1B, PRR21, PLCB2, ARSI, TSPAN16, TBC1D30, ARMS2, ADGRB3, UBTFL1, NPHS1, SS18L2, LRRC37A17P, ZNF770, KCTD19, NXPE1, SPRY2, GDPGP1, KLHDC1,
TRIM3, MAML3, ZNF350, GRAMD1B, LGALS7, TCF21, RAB24, ZNF343, BICDL2, PEAK1, ARHGAP6, KCNQ5, FOXRED1, PPM1F, OR6C75, GALNT8, KATNB1, NAV3, C8A, SEPTIN4, HSF2, GRID2IP, SIX6, SUPV3L1, TTC33,
ITPKA, OXCT2, STX17, ATP13A4, KRT8P41, ATP8A2, LINC01341, GRM5, AADAC, LINS1, YWHAE, ZBED4, SUGP1, WFDC11, NR1I2, PWWP2B, PCBP4, GLYATL1P2, GPR65, TXLNGY, MICAL2, FKBPL, HSFX1, OPRD1, MED12,
SEL1L, SLCO1B1, POLD4, LOC389332, MEPE, KMT5C, C1orf52, PTPN4, ACKR4, KLHDC2, ARL5B, AQP4-AS1, CFHR1, NDUFB11, WWOX, INHBE, LCE3B, ZNF396, DDX59, LINC00310, DAPK1, ADAM28, NKAPD1, ZNF551, LOC145783,
PRR27, ZNF14, CHUK, OLFML1, ATP4B, FAM120C, DPP10, PACRGL, MEIOC, OR2L3, OR2F1, KIAA1217, POU2AF2, H1-6, DMGDH, BEND6, OR9G9, LINC02145, LRRC47, C1orf87, ZNF790, SF3A3, OR2D3, LOC442517, GNPTAB,
MYH11, PIK3C3, CALCA, PPM1K, OSTN, FAM153A, PCYT1A, FBP2, DMAC2L, LINC00421, TMEM40, GBP5, IFNLR1, TUBGCP5, ZNF740, STAM2, NUDT6, SFTPB, BMS1, GRM1, ATP6V1A, THADA, PM20D1, SLC22A20P, GLB1L3,
KCNJ2, N4BP2L2, PGBD3, SHC4, RHBDL1, RPS2P32, GAST, FLJ30679, DSE, LOC100132705, PSMD13, ZNF496, ZNF767P, MAP7, C6orf47, CDIPTOSP, SMG1P1, DEFB107B, OR13F1, LINC00474, FBXO25, SI, EXOC8, MUC21, SULF1,
ZNF383, BAALC-AS2, NPR3, ZC3H12B, SIGLEC9, YPEL1, ARPC4, RPP38-DT, OR1A1, SYTL1, LINC00954, TRIM36, TMEM200A, FGF1, GGCX, NAALAD2, IL36RN, WDR72, TAS2R8, FGF17, LINC00668, GPR135, LARS1, TMEM209, LINC02908,
SMR3B, MIR137HG, DLL3, AADACL4, EPM2AIP1, ART3, CSH2, HMCN1, LOC644852, GABRA6, GLRA3, TRIML2, ZNF582, TTLL10, FKTN, PPOX, ESPNL, LRCH2, MMGT1, CEP57, RTL4, SEMA7A, TMEM258, C12orf71, EXOC6,
CAPZA1, TTC17, PIGS, ZNF280A, KLHL28, ZNF727, EGR3, PIK3R1, GOSR2, PCYT1B, POM121L1P, QRFP, ZNF347, INE1, ZNF318, DPY19L1P1, SERPINB13, DRD4, PAGE2, ICOS, BCLAF1, GCNT4, TPO, ESRRB, KRT72,
RINT1, PCDHA13, APOBR, C1orf115, ASB13, BTF3L4, GGT2P, LINC01554, SPATA31D3, FAM131C, UFM1, CNTN3, SMTN, DLGAP2, EME2, LRRTM4, CD8A, GNAZ, CTNNA3, SIGLEC1, BCLAF3, ALDH3A2, DONSON, MST1L, GRID2,
FXYD2, PCDHGB5, LOC729652, UBE2Q2P1, DPPA3P2, ARB2A, ZNRF4, ARHGAP15, LINC00999, TIMM17B, ZNF566, ABHD12B, PARD6G-AS1, GYS2, FOXB2, RUFY2, CDK20, ZNF81, CCP110, TMEM132D, SEPTIN7P2, LMO3, AVP, EXOC2, TKTL2,
LOC100128108, MLPH, UNC93B5, LAIR1, LOC646976, FASTKD2, GAA, PLEKHH1, SMPD5, ZNF547, TAS2R1, ZNF664, BLZF1, DSC3, SNORC, TAAR6, CPNE6, C6orf58, MAZ, BIVM, ZNF611, ITGB1BP2, CDH13, GPRIN3, POU4F1,
TADA2A, OR4C45, PCDHGA12, INTS3, TMEM61, HACL1, ZNF512B, PRORSD1P, LSM7, GRHL3, CARINH, MS4A6E, CCDC166, CP, CIMAP1C, RNPS1, ZNF225, KANK2, MCTS1, IFNG, RPL27, CYTH1, TRPC4, LOC256374, WASH2P,
IL17RE, SPO11, PAQR5, GAS5, ZNF185, TFAM, TMEM101, HPSE, DNAJB14, PHF24, RAB40AL, MIR663AHG, TNNT3, SLA2, IMPG1, HDGFL3, CAMLG, KIF5B, GUCY2C, COPG2, CNNM2, OR5B21, LINC02909, C12orf57, OR4A16,
DNM1P35, TOPORS, FARP1, SYT13, VPS37A, C6orf141, CDR1, SPACDR, JTB, ANKRD30B, ATP6V1C1, TNRC6C, CIDEC, RHOBTB1, VAMP4, AGRP, KCNQ1OT1, CTDP1, PRKCI, FITM2, POTEF, IFT57, LY6K, OR9G4, RHEX,
ANKRD20A8P, SENP5, MARS2, ABITRAM, SMG1P5, KLK5, GPX1P1, FOXS1, SYNPO2, PELP1, SULT1A3, RGS7BP, CMTM4, TEKT3, GZF1, DOCK8-AS1, HNF1B, C20orf202, OR8G1, CYLC2, LCN2, HOMER2, TOGARAM1, RPL34-DT, ZC3H12D,
MARVELD3, ACR, IL18RAP, TRMT1L, TNK1, F5, LOC441666, GIGYF1, SSX3, FBXO38, OGA, P3H3, XK, TXLNG, GK3, FAM234B, C3orf80, HSD17B2, ZNF483, GALNT15, DYDC2, SACK1B, IHO1, CCDC122, AQP9,
C9, TIRAP, PIGZ, SCLT1, TMEM213, METTL13, NUBP2, FAM217B, GPR19, LINC00598, C2orf80, OR1F2P, TMOD4, GPAA1, RNF181, TMEM51-AS1, ZCCHC7, VWA5B2, XAGE3, ZCCHC10, CSAG1, RAB3D, OSR1, KCNJ2-AS1, TIA1,
TAAR8, LINC00938, SLC39A11, ESR2, COL23A1, HOGA1, OR10P1, ANKDD1A, CNGB3, ITM2B, CLRN1, MRO, ASH1L, LOC388242, NPHS2, FREM1, LEPR, EML3, HIP1, USP33, PTPRR, DAZ1, SIGLEC11, PDP1, PFDN4,
ANKRD13C, TMEM26, SNTN, ACTR1B, RHEB, TAS2R5, TMEM117, CDKL2, SLC4A2, MAPK14, FRMPD4, CCDC85B, POU2AF1, NGEF, SLC25A12, CYP2D7, UCMA, RALGPS2, RBM27, RNASE9, FKBP6, IRF1, TULP2, ATAD1, LOC642852,
DNAH5, PLXND1, WAS, TEX55, CLEC4D, FMN1, TATDN3, SAA4, STXBP5, LRIF1, ZNF623, PGLYRP2, GRK4, SNORD81, C21orf91, LOC375196, ARL17A, HDAC4, FOXE1, CLEC18A, GATB, NHLRC3, TCEAL8, LOC93622, RPL13A,
KCNV1, DDN, CD7, DEPP1, ZC3HAV1L, DKK1, DACH2, RAP2B, WDR55, FAM24B, NRAS, RANBP17, DERA, MPP7, MYH1, MAP2, PCBP1-AS1, INKA1, FSAF1, PTH2, HLA-DQB2, ZFY, IGFBP5, IPO8, NUB1,
RAP1GAP2, TXNIP, ANKRD36C, ATP2B1, YY2, RANBP10, TRIM7, ACTL10, KCNC4, MRGPRE, CNRIP1, RBMXL2, TMC1, GGT1, LINC00260, SIAH3, HDHD3, FRG2, NOXA1, ADGRD2, CDK5R1, MXD1, CNDP1, SIGLEC14, KCNT1,
NECTIN3, AGXT2, SRGAP2, LEKR1, DKK2, GPR107, TECTA, DENND1A, FSCN2, KLRK1, LIN28A, SH2D4B, ZDHHC8, PLRG1, RBM38, SMURF1, LOC100289230, NAF1, ADAM21, SPRYD3, FAM174C, YEATS2, TNFRSF10D, RFPL3S, ASCC3,
EHMT1, ABCC2, COL10A1, RASGEF1C, MAGEC3, ATP5ME, BATF3, C10orf62, FLJ25758, TRIM63, OVOL1, TENM3, ATP5MF, TMED9, ISM1, GGT3P, OXSM, SLC47A2, GAMT, GRIK2, C18orf15, GOLT1B, CYP3A5, FLJ38668, KLHDC7B,
SPHK2, TMEM161B, FBXO28, GNB3, WWC2, SP100, PSMA3-AS1, CDC42BPB, GPR25, TMEM125, RHCG, DCTN1-AS1, SPRR2G, VENTXP1, TMEM154, ALX1, SLC25A5-AS1, CHRND, GHSR, MSMB, ZNF780B, MYH7B, GUCY2GP, PLAA, TMED6,
ZNF484, LINC01191, PYCR3, RYR2, STARD6, CAPN1, C2orf69, CYP4V2, INSC, RNF38, UQCC6, HTR2B, LINC00052, TNFSF18, FGF19, TSHZ1, EIF2B3, C22orf39, PFN4, GZMK, PPM1L, CORT, RIC1, FOSB, ST8SIA1,
TRAM2-AS1, COL28A1, PAGE2B, PCDHB6, BLOC1S1, CALHM5, KGD4, SLC18A1, ACP3, HOMER1, GTPBP10, ITGB6, TPTE2P6, TAF1L, ART4, C8orf48, PARP12, BFSP2, LOC100132261, GK5, LYRM7, LOC100288367, TM9SF4, DEUP1, LIN7C,
UQCC4, TCEAL1, CDADC1, PPP1R26, DNALI1, NGFR, FMN2, CYP2D6, ITGB7, CD86, CSAD, JMY, PHYHIP, GPR88, SLC27A5, ZNF598, PTPN20, DGKI, RLIMP3, LOC727983, TPTE2P3, USP15, TRMT2A, CYP2B7P, ZNF322P1,
BHMT, TEKT5, IGFBP3, SERTM1, REG1A, ZNF248, MYPN, FAM241A, GRXCR1, FAM177B, IFT20, REDIC1, FLT3, LGALS7B, TG, TMIE, DGKK, UBP1, OR4C11, RXFP1, HMGB1, SNRPD2, FLJ32790, SBSPON, LOC730268,
ICMT-DT, HOXB5, LOC100132240, NXF3, MAP3K12, KCNJ14, MGC12916, CAMK2D, FBXO11, APBB3, ULK3, CCDC140, TRPA1, ZNF501, CXCL8, SPINK1, PPP1R15B, GJA3, DCP2, FGG, GOLGA2P7, TRAF5, OR8K1, FAP, DLX4,
HMGXB3, FYTTD1, RNF41, UFL1, SYT14, DPM3, CEPT1, ATF1, PHAF1, SLC38A9, OSBPL8, ZNF280D, MAFB, FUT7, CASP12, LRRIQ3, KLHL10, DCAF7, RAVER2, IVL, OR52H1, LOC613038, NECAB3, ABCC13, MST1,
CFAP144P1, MAPKAPK5-AS1, LOC100287704, CTPS2, DLL4, PCDHB12, VXN, PCDH11Y, LOC283861, RBM12B, MS4A6A, C12orf75, TREM1, TTTY22, LOC401242, CLCN1, ZXDA, ZNF638, LINC00301, ERAP1, SERPINB4, TPK1, OR13A1, OR5C1, LRP12,
SSX5, PLN, IL5, NR4A3, ZFP41, CMAHP, LOC100130357, MKRN2, CA7, DCAF12L1, CNP, OR51D1, LBX1-AS1, ANKRD20A12P, DCAF15, GLMN, SLC26A10P, SNHG12, CARD18, PRPS2, NAT2, CSRNP3, MS4A3, LINC02915, HSPA6,
SPMIP8, NPVF, LOC728175, FXYD3, RAPGEF2, DOP1A, BRAF, ZNF41, RAB11FIP2, TECTB, NETO1, TOMM7, SLC17A7, S100A3, PDPR, ZNF233, LRRC43, RCC1, PLXNA4, GLP2R, MTHFD2L, TMT1B, DGKE, MPHOSPH10, HOXA-AS2,
SPANXN3, MCU, PFDN1, TEX11, EIF2S2, COMMD2, HOXB3, OASL, ATP6V1F, PLIN4, RAPGEF3, TNRC6A, BBS5, SDC3, ADCY1, RAB15, ADGRE2, KRIT1, LOC401913, MST1P2, SLN, CCNP, CGNL1, KCNK1, SLC22A31,
LOC441601, WIPF1, C2CD5, HCRTR2, GCAT, CCL25, MARK1, KCNMB3, ACY3, UTY, PEX6, USP51, FAM89B, STXBP3, BROX, ZNF804B, PRKAB1, MRPS35, SELENOM, SLC25A16, SF3B4, DEFB126, PGM5-AS1, SNHG15, CIMAP1B,
JAG1, JPX, SNX20, CTAGE1, ERVMER34-1, ABHD10, GEMIN5, KRTAP10-5, CATSPERD, LY6G6D, SEPHS2, TAF4, RHPN2, LOC643387, NKAPL, ANKRD33B, TUBAL3, UCP1, CDRT4, NID2, TTC1, MEAF6, UTP23, METTL6, AICDA,
BMPR2, POMGNT1, LOC284912, COL6A5, SPINK6, DPY19L2P2, MAP10, DGAT2L6, KYNU, GJB6, SREK1IP1, MSH4, LOC100288908, BAIAP2, MIF, DKFZp434L192, CCN2, ERCC6L2-AS1, CCDC171, FAM193B, CDK5RAP1, PKIG, GPAM, RSPO2, PFDN5,
KLHL40, APOBEC3A, CD226, ZNF79, ZNF140, SLC4A10, NENF, TRPC5, SPACA7, LMO7DN, IFIT3, KCNJ16, CSPG4P2Y, SOWAHA, GAPT, COX8C, IRAK1BP1, PRKACB, CYP2R1, SNX11, GC, LINC00670, TFAP2D, GOPC, NUDT9P1,
SLC46A2, NR1H3, RPL18AP3, TMEM41B, DDT, OR52N5, COX20, CEP95, TBC1D23, BTNL8, HMSD, CCDC85A, KCNMB4, TOX4, FGD2, NFATC2IP, TIPE1, AIRIM, CPLX3, POLH, HIF3A, ABCC3, LOC100288911, IQCJ, SLC16A7,
ELK1, PZP, WHR1B, ATF7IP2, GYPE, EIF1AY, ZNF800, CWC22, YAF2, RDH5, ZNF606, STARD7-AS1, LOC148709, HEPACAM2, DNAAF11
